Organism: Rattus norvegicus
Source: Gene Ontology annotations
Aspect: biological process
Evidence codes: IEA electronic annotation; ISO sequence orthology

Genes annotated directly (3):
- C2cd4a (C2 calcium-dependent domain containing 4A): involved in, ISO
- C2cd4b (C2 calcium-dependent domain containing 4B): involved in, ISO
- Ctnnbip1 (catenin, beta-interacting protein 1): involved in, IEA; ISO

GO term: regulation of vascular permeability involved in acute inflammatory response
Any process that modulates the extent to which blood vessels can be pervaded by fluid contributing to an acute inflammatory response.
Identifier: GO:0002528
Parent terms: is a regulation of vascular permeability; part of acute inflammatory response
